GO0070688 mll5 l complex
Mus musculus, miEAA, miRWalk GO mature

microRNAs (10):
mmu-miR-425-5p, mmu-miR-124-3p, mmu-miR-34b-5p, mmu-miR-34a-5p, mmu-miR-301b-3p, mmu-miR-149-5p, mmu-miR-24-3p, mmu-miR-340-5p, mmu-miR-15a-5p, mmu-miR-181a-5p
